Ginkgolic acid C17:1
Homo sapiens, Probes & Drugs

Targets (5):
- ACHE (acetylcholinesterase (Yt blood group)): biochemical pActivity 6.24
- F3 (coagulation factor III, tissue factor): biochemical pActivity 4.17
- F7 (coagulation factor VII): biochemical pActivity 4.17
- FASN (fatty acid synthase): biochemical pActivity 4.98
- PLCG1 (phospholipase C gamma 1): biochemical pActivity 4.89
